Transcription factor: PEG3 (paternally expressed 3)
Species: Homo sapiens
Database: ChEA3 tissue library, pancreas
Content: genes co-expressed with the factor in samples of this tissue

Co-expressed genes (300):
NRXN1, NOL4, PDE4DIP, WDR7, PNMA2, UNC79, CACNA1B, KCNB2, MTMR7, TRIM2, MYO3A, TMEM178B, NBEA, TMEM132D, ELAPOR1, SYP, ARFGEF3, FAM135B, TMOD2, SLC7A2, GABRB3, TMED8, LONRF2, TNR, NLGN1,
PAK3, GPR158, FNDC3A, CNTN1, APC, FITM2, SKIC3, CHRNB2, SEMA5A, GOLM2, ARHGEF9, NECAP1, CADPS, ENPP2, NALCN, ZFYVE9, SPTB, NRCAM, VWA5A, SAR1B, NFASC, UBR3, RCAN3, SLC39A9, BLTP1,
HS6ST3, PNMA8A, HCFC2, RRAGD, SNAP91, ATP9A, COG6, CDS2, CSRNP3, SVOP, SSR1, SGSM1, RGS22, PARM1, NR3C2, INA, UNC80, MAP3K15, AKAP11, PGR, TP53BP1, FOCAD, SSTR3, UNC13A, PLPPR4,
PAM, SLC4A10, FAM135A, ZBTB41, SLC2A13, FAM171B, DZIP3, CLOCK, TSPYL5, STXBP5, RAB3GAP1, MAGI2, STXBP5L, CLASP2, SYT4, PJA2, HMGCLL1, TTC39A, PCDHAC2, RIMS2, VPS13C, PDE3B, LNPEP, SYT11, RNF180,
KLHL42, FRRS1L, DNAJC3, FMN2, SIK2, ASTN1, RALGAPA1, NAP1L3, EXOC8, LNPK, AFTPH, EPB41L3, ST8SIA3, SLC7A14, NEBL, KIAA0319, MGAT4A, TIAM1, LONP2, PCDH17, ATP10D, CERKL, KLHDC10, MIGA1, SEC24D,
LMBRD2, SMAD4, YIPF6, GPRASP1, RAB3B, ARFGEF2, ANKEF1, BTBD3, ENPP4, CTNNA2, SEPTIN3, PALS2, KCNMA1, TMEM236, EPM2AIP1, PPM1K, RANBP2, GDAP1, NEXMIF, PRKAR1A, ANO5, TUNAR, KL, GALNT13, RAB3GAP2,
ZNF252P, MTUS2, USP34, DNAJC6, PPM1L, ST18, ECPAS, ZSWIM5, KIDINS220, ATRNL1, AMER3, GPRASP3, TNKS, KCND3, EPB41L5, SNX13, CIPC, SLC6A17, ATP6V1A, PRKCE, MAPK10, CHM, C6orf89, DIRAS2, DMXL2,
TMX4, DYNC1I1, ZDHHC2, CACNA1D, PDZD8, ENSA, SCAMP1, ENPP1, HOOK1, GPRASP2, SETBP1, GFPT1, GRIA2, SDK1, CYP4V2, APPBP2, AP3B2, ATF6, SLC16A9, DOCK3, PREPL, ATP6V1B2, ILDR2, ZNF844, PPM1H,
TTC3, TTBK2, SH3GL2, OTUD7A, AKAP6, DOP1A, KCNC1, HERC1, CYP2U1, MAP2, ARMCX4, SLC33A1, ADCY1, ENAM, MSI2, RADX, MTMR3, PCDHAC1, SYT13, TRPM7, PEG10, CPE, SLC9D1, CERS6, CTD-2554C21.2,
RAPGEF4, DCTN4, EML5, WNK3, ARL1, CPEB4, SLC35A5, FGF12, PAPSS2, WDFY3, EIF4A2, PAFAH1B1, ZNF24, ABCC9, SV2A, MSANTD4, TMEM200A, JAKMIP2, RAB9B, ZZZ3, ZNF772, BSN, MAP3K4, GLRA3, DENND4C,
NAP1L2, RANBP6, SEC22B, CALM1, LRP11, AMIGO1, LINC02693, CCDC149, DMXL1, COG3, ANKH, ZNF483, PTK2, ABAT, NDUFS1, RTN1, PLCXD3, SLC4A8, CAPN7, PPP1R9A, RP11-407N17.3, UBR1, PPM1E, KSR2, CFAP61,
SCG2, LHFPL4, PAPPA2, FAM120C, SERTAD4BP, TAPT1, CPNE3, CREB3L2, MYT1L, MBOAT4, TMEM106B, RNF150, GRIK2, FOXP2, RAB3C, PKD2, TRIM9, APBA1, PCSK1, PFKFB2, RASGRF1, ZDHHC21, MARK1, CTA-246H3.8, IBTK
